Gene set: dt40
Species: Homo sapiens
Database: Harmonizome dataset GeneRIF Biological Term Annotations
Set type: biological term
Association: gene-biological term associations from literature-supported statements describing functions of genes
Measurement: association by literature curation

Genes (7):
UBE2V2 RAD51 FAN1 PARP1 BTK BRCA1 PCNA
